Organism: Homo sapiens
Source: Human Phenotype Ontology gene annotations

Genes with this phenotype in their diseases (1):
- LAMA3 (laminin subunit alpha 3): Laryngo-onycho-cutaneous syndrome (ORPHA:2407, occasional)

Further genes annotated to more specific terms (8):
- NOTCH2NLC (notch 2 N-terminal like C)
- RILPL1 (Rab interacting lysosomal protein like 1)
- GIPC1 (GIPC PDZ domain containing family member 1)
- MATR3 (matrin 3)
- NUTM2B-AS1 (NUTM2B antisense RNA 1)
- ABCD3 (ATP binding cassette subfamily D member 3)
- RAI1 (retinoic acid induced 1)
- LRP12 (LDL receptor related protein 12)

Phenotype: Abnormal vocal cord morphology
An abnormality of the vocal cord.
Identifier: HP:0008777
Synonyms: Abnormality of the vocal cords
Parent terms: is a Abnormal larynx morphology
Child terms with annotated genes: Bowing of the vocal cords (7); Vocal cord polyp (1)
